Set: solute:sodium symporter activity
Species: Homo sapiens
Database: Harmonizome dataset GO Molecular Function Annotations 2023
Description: Catalysis of the transfer of a solute or solutes from one side of a membrane to the other according to the reaction: solute(out) + Na+(out) = solute(in) + Na+(in). (Gene Ontology, GO_0015370)
Link: http://amigo.geneontology.org/amigo/term/GO:0015370
Set type: molecular function
Association: gene-molecular function associations from curated gene annotations
Measurement: association by literature curation

Genes (35):
SLC13A1, SLC13A4, SLC13A5, SLC17A1, SLC17A3, SLC17A4, SLC17A6, SLC17A7, SLC17A8, SLC20A1, SLC20A2, SLC28A1, SLC28A2, SLC28A3, SLC34A1, SLC34A2, SLC34A3, SLC4A10, SLC4A4, SLC4A7, SLC4A8, SLC4A9, SLC5A1, SLC5A10, SLC5A11,
SLC5A12, SLC5A2, SLC5A3, SLC5A4, SLC5A5, SLC5A6, SLC5A7, SLC5A8, SLC5A9, SLC6A20
